Organism: Rattus norvegicus
Source: Alliance of Genome Resources disease annotations
Evidence codes: IEA electronic annotation

Associated genes (4):
- Add2 (adducin 2): implicated via orthology, IEA based on Add2 (Mmu)
- Ank1 (ankyrin 1): implicated via orthology, IEA based on ANK1 (Hsa), Ank1 (Mmu)
- Epb42 (erythrocyte membrane protein band 4.2): implicated via orthology, IEA based on Epb42 (Mmu)
- Spta1 (spectrin, alpha, erythrocytic 1): implicated via orthology, IEA based on Spta1 (Mmu)

Disease: hereditary spherocytosis type 1
A hereditary spherocytosis that has material basis in an autosomal dominant mutation of the ANK1 gene on chromosome 8p11.21.
Identifier: DOID:0110916
Synonyms: ANK1-RELATED CONDITION; ANK1-RELATED DISORDERS; hereditary spherocytosis 1; HS1; SPH; SPH1
Parent terms: is a autosomal dominant disease; is a autosomal recessive disease; is a hereditary spherocytosis
